Phenotype: Perioral erythema
Species: Homo sapiens
Database: Human Phenotype Ontology gene annotations
Description: Erythema (Redness of the skin caused by hyperemia of the capillaries in the lower layers of the skin) localized to the region surrounding the mouth.
Identifier: HP:0033194
Parent terms: is a Erythema

Genes with this phenotype in their diseases (5):
- ADAM17 (ADAM metallopeptidase domain 17): inflammatory skin and bowel disease, neonatal, 1 (OMIM:614328, 2/2)
- SLC39A4 (solute carrier family 39 member 4): acrodermatitis enteropathica (OMIM:201100, 2/2)
- SLURP1 (secreted LY6/PLAUR domain containing 1): mal de Meleda (OMIM:248300)
- SPINK5 (serine peptidase inhibitor Kazal type 5): Netherton syndrome (OMIM:256500, 1/1)
- SREBF1 (sterol regulatory element binding transcription factor 1): IFAP syndrome 2 (OMIM:619016, 2/12)
